# ZTTK syndrome

Organism: Homo sapiens
Source: Orphanet rare diseases and associated genes

A rare, genetic, multiple congenital anomalies/dysmorphic syndrome characterized by developmental delay, intellectual disability and mild to moderate facial dysmorphism in association with variable brain malformations (including abnormal gyration patterns, ventriculomegaly, white matter abnormalities, hypoplasia of the corpus callosum and cerebellar hemispheres), musculoskeletal abnormalities (including hemivertebrae, scoliosis or kyphosis, contractures, and joint laxity), ocular involvement (strabismus, hypermetropia and cortical visual impairment) and hypotonia. Additional clinical manifestations may include seizures, short stature urogenital malformations, heart defects and gastrointestinal malformations.

Associated genes (1):
- SON (SON DNA and RNA binding protein): disease-causing germline mutation(s) (loss of function), PMID:27545680 PMID:27545676 PMID:27256762

Identifier: ORPHA:500150
Parent terms: is a Other syndrome with a central nervous system malformation as a major feature; is a Multiple congenital anomalies/dysmorphic syndrome-intellectual disability; is a Genetic syndrome with a central nervous system malformation as a major feature; is a Genetic multiple congenital anomalies/dysmorphic syndrome-intellectual disability
